Organism: Mus musculus
Source: Gene Ontology annotations
Aspect: molecular function
Evidence codes: IBA biological aspect of ancestor; IDA direct assay; IEA electronic annotation; IMP mutant phenotype; ISO sequence orthology; ISS sequence or structural similarity; TAS traceable author statement

Genes annotated directly (16):
- Carm1: enables, IDA PMID:10381882; IDA (has input Sox9) PMID:19725955; ISO
- Fam98a (family with sequence similarity 98, member A): enables, ISS; IEA; ISO
- Fam98b (family with sequence similarity 98, member B): enables, ISS; IEA; ISO
- Hemk2: enables, IBA; IEA; ISO; ISO PMID:18539146
- Lcmt1: enables, IDA (has input Ppp2ca) PMID:23840384
- Mettl21a: enables, IEA; ISO
- Mettl21c: enables, IBA
- Mettl21e: enables, IBA; IEA
- Mettl22: enables, IEA; IBA
- Ntmt1 (N-terminal Xaa-Pro-Lys N-methyltransferase 1): enables, IDA PMID:20668449; IEA; ISO
- Prmt1 (protein arginine N-methyltransferase 1): enables, IMP PMID:10848611; ISO
- Sirt7 (sirtuin 7): enables, IEA; ISO
- Suv39h1 (suppressor of variegation 3-9 1): enables, TAS PMID:11094092
- Suv39h2 (suppressor of variegation 3-9 2): enables, IDA PMID:11094092
- Trmt112: enables, IEA; ISO PMID:18539146
- Vcpkmt: enables, IMP PMID:26544960

Genes annotated directly: enables, IEA (5):
- Eef2kmt
- Hemk1
- Mettl18
- Mettl23
- Ntmt2 (N-terminal Xaa-Pro-Lys N-methyltransferase 2)

Further genes annotated to more specific terms (78):
Antkmt Ash1l Ash2l Atpsckmt Camkmt Carnmt1 Dcph1 Dnmt3a Dot1l Dph5 Eef1akmt1 Eef1akmt2 Eef1akmt3 Eef1akmt4 Ehmt1 Ehmt2 Etfbkmt Ezh1 Ezh2 Fbl Fbll1 Fbxo11 Icmt Jarid2 Kdm6b
Kmt2a Kmt2b Kmt2c Kmt2d Kmt2e Kmt5a Kmt5b Kmt5c Lcmt2 Mecom Mettl13 Mettl9 Mgmt Ndufaf7 Nsd1 Nsd2 Nsd3 Pcmt1 Pcmtd1 Pcmtd2 Prdm13 Prdm16 Prdm2 Prdm6 Prdm8
Prdm9 Prmt2 Prmt3 Prmt5 Prmt6 Prmt7 Prmt8 Prmt9 Setbp1 Setd1a Setd1b Setd2 Setd3 Setd4 Setd5 Setd6 Setd7 Setdb1 Setdb2 Setmar Smyd1 Smyd2 Smyd3 Smyd4 Smyd5
Suz12 Trp53bp1 Wdr5

GO term: protein methyltransferase activity
Catalysis of the transfer of a methyl group (CH3-) to a protein.
Identifier: GO:0008276
Synonyms: protein methylase activity
Parent terms: is a methyltransferase activity; is a catalytic activity, acting on a protein
Child terms with annotated genes: methylated-DNA-[protein]-cysteine S-methyltransferase activity (1); diphthine synthase activity (1); protein-arginine N-methyltransferase activity (12); protein-lysine N-methyltransferase activity (61); protein-L-histidine N-tele-methyltransferase activity (2); protein-glutamine N-methyltransferase activity (4); histone methyltransferase activity (62); protein carboxyl O-methyltransferase activity (7); N-terminal protein N-methyltransferase activity (2); protein-cysteine methyltransferase activity (2); protein-L-histidine N-pros-methyltransferase activity (2); diphthine methyl ester synthase activity (1)
